Compound: hydrocortisone
Species: Homo sapiens
Database: DrugCentral

Targets (6):
- ANXA1 (annexin A1): cytosolic other
- NR3C1 (nuclear receptor subfamily 3 group C member 1): agonist; mechanism of action; pEC50 8.5; nuclear hormone receptor
- NR3C2 (nuclear receptor subfamily 3 group C member 2): agonist; pIC50 9.95; nuclear hormone receptor
- SHBG (sex hormone binding globulin): pKd 6.2; secreted
- NOS2 (nitric oxide synthase 2): pIC50 8; enzyme
- SERPINA6 (serpin family A member 6): pKi 7.881; secreted
